Organism: Rattus norvegicus
Source: miEAA, GO Annotations indirect mature

microRNAs (6):
rno-miR-29b-3p rno-miR-193b-3p rno-miR-9a-5p rno-miR-124-3p rno-miR-290 rno-miR-29a-3p

microRNA set: lamellipodium assembly (GO:0030032)
